Kinase: CDK7 (cyclin dependent kinase 7)
Species: Homo sapiens
Database: KEA3, BioGRID 2021 library
Content: binding partners from BioGRID

Interacting proteins (140):
- A2M (alpha-2-macroglobulin)
- ACAD11 (acyl-CoA dehydrogenase family member 11)
- ACTC1 (actin alpha cardiac muscle 1)
- ANXA2 (annexin A2)
- APP (amyloid beta precursor protein)
- AR (androgen receptor)
- ARRB2 (arrestin beta 2)
- ATP2B4 (ATPase plasma membrane Ca2+ transporting 4)
- BCAR1 (BCAR1 scaffold protein, Cas family member)
- BRCA1 (BRCA1 DNA repair associated)
- BRD4 (bromodomain containing 4)
- CALCOCO2 (calcium binding and coiled-coil domain 2)
- CCAR2 (cell cycle and apoptosis regulator 2)
- CCNA2 (cyclin A2)
- CCNB1 (cyclin B1)
- CCNB2 (cyclin B2)
- CCND2 (cyclin D2)
- CCNE1 (cyclin E1)
- CCNH (cyclin H)
- CCNL1 (cyclin L1)
- CCNL2 (cyclin L2)
- CCT2 (chaperonin containing TCP1 subunit 2)
- CDC37 (cell division cycle 37, HSP90 cochaperone)
- CDK1 (cyclin dependent kinase 1)
- CDK11B (cyclin dependent kinase 11B)
- CDK2 (cyclin dependent kinase 2)
- CDK20 (cyclin dependent kinase 20)
- CDK6 (cyclin dependent kinase 6)
- CDK7 (cyclin dependent kinase 7)
- CDK9 (cyclin dependent kinase 9)
- CDKN1B (cyclin dependent kinase inhibitor 1B)
- CDKN1C (cyclin dependent kinase inhibitor 1C)
- CNBP (CCHC-type zinc finger nucleic acid binding protein)
- COIL (coilin)
- CTDP1 (CTD phosphatase 1)
- CTR9 (CTR9 component of Paf1/RNA polymerase II complex)
- CUX1 (cut like homeobox 1)
- DDX10 (DEAD-box helicase 10)
- DDX52 (DExD-box helicase 52)
- DDX56 (DEAD-box helicase 56)
- DHX38 (DEAH-box helicase 38)
- E2F1 (E2F transcription factor 1)
- ECH1 (enoyl-CoA hydratase 1)
- EEF1A2 (eukaryotic translation elongation factor 1 alpha 2)
- EHMT1 (euchromatic histone lysine methyltransferase 1)
- ELL (elongation factor for RNA polymerase II)
- ELOA (elongin A)
- ERCC2 (ERCC excision repair 2, TFIIH core complex helicase subunit)
- ERCC3 (ERCC excision repair 3, TFIIH core complex helicase subunit)
- ERCC5 (ERCC excision repair 5, endonuclease)
- ESR1 (estrogen receptor 1)
- FKBP5 (FKBP prolyl isomerase 5)
- FTSJ3 (FtsJ RNA 2'-O-methyltransferase 3)
- GNL2 (G protein nucleolar 2)
- GTF2E1 (general transcription factor IIE subunit 1)
- GTF2E2 (general transcription factor IIE subunit 2)
- GTF2H1 (general transcription factor IIH subunit 1)
- GTF2H2 (general transcription factor IIH subunit 2)
- GTF2H2C_2 (GTF2H2 family member C, copy 2)
- GTF2H3 (general transcription factor IIH subunit 3)
- GTF2H4 (general transcription factor IIH subunit 4)
- GTF2H5 (general transcription factor IIH subunit 5)
- GTF3C1 (general transcription factor IIIC subunit 1)
- GTF3C3 (general transcription factor IIIC subunit 3)
- GTF3C5 (general transcription factor IIIC subunit 5)
- GTPBP4 (GTP binding protein 4)
- H1-1 (H1.1 linker histone, cluster member)
- HDAC2 (histone deacetylase 2)
- HDGFL2 (HDGF like 2)
- HLA-DQA1 (major histocompatibility complex, class II, DQ alpha 1)
- HNRNPF (heterogeneous nuclear ribonucleoprotein F)
- HNRNPU (heterogeneous nuclear ribonucleoprotein U)
- HSD17B4 (hydroxysteroid 17-beta dehydrogenase 4)
- HSP90AA1 (heat shock protein 90 alpha family class A member 1)
- HSP90AA4P (heat shock protein 90 alpha family class A member 4, pseudogene)
- HSP90AA5P (heat shock protein 90 alpha family class A member 5, pseudogene)
- HSP90AB1 (heat shock protein 90 alpha family class B member 1)
- HSP90AB3P (heat shock protein 90 alpha family class B member 3, pseudogene)
- HSP90AB4P (heat shock protein 90 alpha family class B member 4, pseudogene)
- LAS1L (LAS1 like ribosome biogenesis factor)
- LYAR (Ly1 antibody reactive)
- MAZ (MYC associated zinc finger protein)
- MBP (myelin basic protein)
- MCM7 (minichromosome maintenance complex component 7)
- MED17 (mediator complex subunit 17)
- MED21 (mediator complex subunit 21)
- MED31 (mediator complex subunit 31)
- MGA (MAX dimerization protein MGA)
- MKI67 (marker of proliferation Ki-67)
- MNAT1 (MNAT1 component of CDK activating kinase)
- MPLKIP (M-phase specific PLK1 interacting protein)
- MRPS12 (mitochondrial ribosomal protein S12)
- MTA1 (metastasis associated 1)
- MTA3 (metastasis associated 1 family member 3)
- NAT10 (N-acetyltransferase 10)
- NUP205 (nucleoporin 205)
- PCGF6 (polycomb group ring finger 6)
- PES1 (pescadillo ribosomal biogenesis factor 1)
- PI4KB (phosphatidylinositol 4-kinase beta)
- PNISR (PNN interacting serine and arginine rich protein)
- POLR1A (RNA polymerase I subunit A)
- POLR1B (RNA polymerase I subunit B)
- POLR2A (RNA polymerase II subunit A)
- POLR2B (RNA polymerase II subunit B)
- PRIM1 (DNA primase subunit 1)
- PRKCI (protein kinase C iota)
- PWP1 (PWP1 homolog, endonuclein)
- RBM28 (RNA binding motif protein 28)
- RIF1 (replication timing regulatory factor 1)
- RPA1 (replication protein A1)
- RPA2 (replication protein A2)
- RPA3 (replication protein A3)
- RPL39 (ribosomal protein L39)
- RRP1B (ribosomal RNA processing 1B)
- RUVBL2 (RuvB like AAA ATPase 2)
- SEC16A (SEC16 homolog A, endoplasmic reticulum export factor)
- SMAD1 (SMAD family member 1)
- SRPK1 (SRSF protein kinase 1)
- SRPK2 (SRSF protein kinase 2)
- SUGP2 (SURP and G-patch domain containing 2)
- SUPT5H (SPT5 homolog, DSIF elongation factor subunit)
- SURF6 (surfeit 6)
- TAF1 (TATA-box binding protein associated factor 1)
- TAF2 (TATA-box binding protein associated factor 2)
- TAF4 (TATA-box binding protein associated factor 4)
- TAF5 (TATA-box binding protein associated factor 5)
- TAF6 (TATA-box binding protein associated factor 6)
- TAF7 (TATA-box binding protein associated factor 7)
- TBC1D32 (TBC1 domain family member 32)
- TCEA1 (transcription elongation factor A1)
- THRA (thyroid hormone receptor alpha)
- TP53 (tumor protein p53)
- TPR (translocated promoter region, nuclear basket protein)
- UBC (ubiquitin C)
- UBE2D1 (ubiquitin conjugating enzyme E2 D1)
- UVSSA (UV stimulated scaffold protein A)
- YTHDF3 (YTH N6-methyladenosine RNA binding protein F3)
- ZBED1 (zinc finger BED-type containing 1)
- ZFP30 (ZFP30 zinc finger protein)
- ZNF281 (zinc finger protein 281)
